3alpha,7alpha,12alpha-trihydroxy-5beta-cholestanoyl-CoA 24-hydroxylase activity
Rattus norvegicus, Gene Ontology annotations

Catalysis of the reaction: (25R)-3alpha,7alpha,12alpha-trihydroxy-5beta-cholestan-26-oyl-CoA + H2O + acceptor = (24R,25R)-3alpha,7alpha,12alpha,24-tetrahydroxy-5beta-cholestan-26-oyl-CoA + reduced acceptor.

Identifier: GO:0033791
Parent terms: is a oxidoreductase activity, acting on CH or CH2 groups
Aspect: molecular function
Evidence codes: EXP inferred from experiment; IBA biological aspect of ancestor; IDA direct assay; ISO sequence orthology

Genes annotated directly (1):
- Acox2 (acyl-CoA oxidase 2): enables, EXP PMID:1400324; IDA PMID:8654595; EXP PMID:8947475; IBA; 1 more
